Gene list: GSPT2
Species: Homo sapiens
Database: Harmonizome dataset Pathway Commons Protein-Protein Interactions
Description: G1 to S phase transition 2. This gene encodes a GTPase that belongs to the GTP-binding elongation factor family. The encoded protein is a polypeptide release factor that complexes with eukaryotic peptide chain release factor 1 to mediate translation termination. This protein may also be involved in mRNA stability.[provided by RefSeq, Mar 2010] (NCBI Entrez Gene Database, 23708)
Link: http://www.ncbi.nlm.nih.gov/gene/23708
Set type: interacting protein
Association: protein-protein associations from low-throughput or high-throughput protein-protein interaction data
Measurement: association by data aggregation

Genes (20):
APP, ATG7, ATP6V1C1, CCT2, CTTN, ETF1, GSPT1, IDE, NASP, PABPC1, RDX, SHMT1, SHMT2, SMG1, SNX1, SNX2, STAT1, UBC, UBR5, UPF1
